Set: decreased glycogen catabolism rate
Species: Mus musculus (genes given as human orthologs)
Database: Harmonizome dataset MPO Gene-Phenotype Associations
Description: decreased breakdown of this highly branched polysaccharide composed of glucose subunits; glycogen is the major carbohydrate storage form in the body (Mammalian Phenotype Ontology, MP_0002715)
Link: http://www.informatics.jax.org/searches/Phat.cgi?id=MP:0002715
Set type: phenotype
Association: gene-phenotype associations from phenotyping studies of knockout mice
Measurement: association by various assays depending on phenotype

Genes (8):
GBE1, NHLRC1, PITPNA, CEBPB, GYS2, MGAM, HMGB1, PRKAB2
